Organism: Canis lupus familiaris
Source: Gene Ontology annotations
Aspect: biological process
Evidence codes: IEA electronic annotation

Genes annotated directly (1):
- EDNRA (endothelin receptor type A): involved in, IEA

GO term: renal albumin absorption
A renal system process in which albumin is taken up from the collecting ducts, glomerulus and proximal and distal loops of the nephron.
Identifier: GO:0097018
Parent terms: is a renal protein absorption
